Organism: Sus scrofa
Source: Gene Ontology annotations
Aspect: biological process
Evidence codes: IBA biological aspect of ancestor; IEA electronic annotation

Genes annotated directly (8):
- ELOVL3 (ELOVL fatty acid elongase 3): involved in, IEA
- ELOVL7 (ELOVL fatty acid elongase 7): involved in, IEA
- HACD1 (3-hydroxyacyl-CoA dehydratase 1): involved in, IBA
- HACD2 (3-hydroxyacyl-CoA dehydratase 2): involved in, IBA; IEA
- HACD3 (3-hydroxyacyl-CoA dehydratase 3): involved in, IBA; IEA
- HACD4 (3-hydroxyacyl-CoA dehydratase 4): involved in, IBA; IEA
- TECR (trans-2,3-enoyl-CoA reductase): involved in, IBA
- TECRL (trans-2,3-enoyl-CoA reductase like): involved in, IBA

Genes annotated directly: involved in, IEA; IBA (5):
ELOVL1, ELOVL2, ELOVL4, ELOVL5, ELOVL6

GO term: very long-chain fatty acid biosynthetic process
The chemical reactions and pathways resulting in the formation of a very long-chain fatty acid. A very long-chain fatty acid has an aliphatic tail containing more than 22 carbons.
Identifier: GO:0042761
Synonyms: very-long-chain fatty acid anabolism; very-long-chain fatty acid biosynthesis; very-long-chain fatty acid biosynthetic process; very-long-chain fatty acid formation; very-long-chain fatty acid synthesis
Parent terms: is a very long-chain fatty acid metabolic process; is a fatty acid biosynthetic process
